Organism: Mus musculus
Source: miEAA, GO Annotations indirect mature

microRNAs (25):
mmu-miR-148a-3p, mmu-miR-1960, mmu-miR-133a-3p, mmu-miR-677-5p, mmu-miR-16-5p, mmu-miR-329-3p, mmu-miR-15a-5p, mmu-miR-214-3p, mmu-miR-1894-5p, mmu-miR-322-5p, mmu-miR-15b-5p, mmu-miR-497a-5p, mmu-miR-155-5p, mmu-miR-1907, mmu-miR-152-3p, mmu-miR-761, mmu-miR-124-3p, mmu-miR-362-3p, mmu-miR-1906, mmu-miR-883a-5p, mmu-miR-148b-3p, mmu-miR-31-5p, mmu-miR-1190, mmu-miR-1968-5p, mmu-miR-195a-5p

microRNA set: apolipoprotein A-I-mediated signaling pathway (GO:0038027)
